Gene set: steroid-induced glaucoma
Species: Homo sapiens
Database: Harmonizome dataset DISEASES Text-mining Gene-Disease Association Evidence Scores
Set type: disease
Association: gene-disease associations from automated text-mining of biomedical literature
Measurement: association by text-mining

Genes (31):
MYOC, LMOD1, CEP43, CKAP4, SERPINA3, ANGPTL7, H6PD, TJP2, TMTC1, IGFBP2, FLNB, PDLIM1, CRYAA, FN1, ZBTB16, TPI1, SAA2, TAGLN, HSD11B1, SDC2, DCN, THBS1, PTGS1, SAA1, TGFB2,
MMP13, CAV1, AQP4, MRAP, PLAT, TGFB1
